Phenotype: increased stress granule assembly during vegetative growth
Species: Schizosaccharomyces pombe
Database: PomBase single-locus phenotype annotations
Description: A cellular process phenotype observed in the vegetative growth phase of the life cycle in which stress granule assembly occurs to a greater extent than normal.
Identifier: FYPO:0007320
Synonyms: increased cytoplasmic stress granule assembly during vegetative growth; increased stress granule formation during vegetative growth
Parent terms: is a abnormal stress granule assembly during vegetative growth

Genes whose perturbation gives this phenotype (7):
- ago1 (argonaute): ago1delta (deletion, microscopy) PMID:40063661
- puf4 (RNA-binding protein): puf4+ (wild_type, Overexpression, microscopy) PMID:32071154
- rik1 (CLRC ubiquitin ligase complex WD repeat protein Rik1): rik1delta (deletion, microscopy) PMID:40063661
- puf3 (pumilio family RNA-binding protein Puf3): puf3+ (wild_type, Overexpression, microscopy) PMID:32071154
- clr4 (histone lysine H3-K9 methyltransferase (Suv39) Clr4): clr4delta (deletion, microscopy) PMID:40063661
- puf1 (RNA-binding protein): puf1+ (wild_type, Overexpression, microscopy) PMID:32071154
- puf2 (pumilio family RNA-binding protein Puf2): puf2+ (wild_type, Overexpression, microscopy) PMID:32071154
